Organism: Drosophila melanogaster
Source: Gene Ontology annotations
Aspect: cellular component
Evidence codes: IDA direct assay; IPI physical interaction

Genes annotated directly (5):
- Mis12 (Mis12): part of, IDA PMID:17333235; IDA PMID:26911623; IPI PMID:26911623
- Nnf1b (Nnf1b): part of, IDA PMID:17333235
- Nnf1a (Nnf1a): part of, IDA PMID:17333235; IDA PMID:26911623; IPI PMID:26911623
- nsl1 (non-specific lethal 1): part of, IPI PMID:26911623
- Kmn1 (kinetochore Mis12-Ndc80 network component 1): part of, IDA PMID:26911623

GO term: MIS12/MIND type complex
A multiprotein kinetochore subcomplex that binds to centromeric chromatin and forms part of the outer kinetochore. It helps to recruit outer kinetochore subunits that will bind to microtubules. In humans, it consists of MIS12, DSN1, NSL1 and PMF1.
Identifier: GO:0000444
Synonyms: MIND complex
Parent terms: is a outer kinetochore
